# flufenamic acid

Organism: Homo sapiens
Source: Harmonizome dataset Guide to Pharmacology Chemical Ligands of Receptors
Set type: ligand (chemical)
Association: receptor-ligand (chemical) associations by expert curation
Measurement: association by literature curation

Genes (31):
ANO1 GJA1 GJA10 GJA3 GJA4 GJA5 GJA8 GJA9 GJB1 GJB2 GJB3 GJB4 GJB5 GJB6 GJB7 GJC1 GJC2 GJC3 GJD2 GJD3 GJD4 GJE1 PANX1 PANX2 PANX3
PKD2L1 TRPA1 TRPC5 TRPM2 TRPM4 TRPM5

Link: http://www.guidetopharmacology.org/GRAC/LigandDisplayForward?ligandId=2447
